GO2000573 positive regulation of dna biosynthetic process
Rattus norvegicus, miEAA, miRWalk GO mature

microRNAs (4):
rno-miR-25-3p, rno-let-7a-5p, rno-miR-92b-3p, rno-miR-18a-5p
